ZBTB9 (zinc finger and BTB domain containing 9)
Homo sapiens, ChEA3 tissue library, lymphatic

Content: genes co-expressed with the factor in samples of this tissue

Co-expressed genes (300):
UBIAD1, MARS2, GPR68, LSM12P1, SFR1, POLE3, TRIM21, PARS2, CS, POLR3F, ALKBH1, IST1, AL022067.1, PMS2P5, LMAN2L, FYTTD1, SLC61A1, CNOT9, RABIF, RPA2, ZNF691, CKLF-CMTM1, RP11-500M8.7, PPP2R5D, PSMD10,
MYD88, TES, HSPE1-MOB4, UBE3B, IL2RG, CDPF1, PDCD2L, PROSER1, M6PR, POGLUT2, C5orf22, SLC35A4, SPDYE21, ELF4, B9D2, RIOX2, LDAH, GIT2, TOR1A, SLC25A35, ZNF597, PIGS, PET117, YWHAZ, SLC35B2,
GOT2P3, TSPYL4, ESYT1, CLP1, BTF3L4P2, PPP1R11, HK1, ACTBP1, ZSCAN21, PIM2, MFNG, SLC35D1, CLIC1, TOX4, ALG2, TTC9C, AAGAB, PLEKHN1, CDK7, NRM, MED19, ATP23, NUFIP1, MYL12A, THEM5,
CHAC2, C1orf174, RP11-12M9.4, PTPN7, CATSPER1, TTC31, TADA1, RORC, EIPR1, LIN37, ZNF287, FAM120B, DUSP12, RAB8B, CAP1, DRG1, GOLGA7, TSEN15, TXK, TNFSF11, DCLRE1B, STN1, UBLCP1, PPCDC, RCHY1,
TIMM23, GPKOW, ISCA1P1, STK26, ACTG1P11, ACTG1P2, ZNF764, TEX30, HACL1, TINF2, METTL18, RAC2, MSN, SHLD3, CCDC97, RP11-266L9.4, GMCL1, MPZL3, ELK1, NCR1, RP11-217O12.1, TBC1D31, RAPGEF6, C14orf119, SLC4A10,
SNRNP27, STARD3NL, DUSP18, UPRT, ZSWIM3, CFL1, ATG13, SF3B4, ELOVL5, CD164, RNF34, RP11-420H19.3, RNF4, ELP1, GAB3, RIMOC1, PSME2P2, SELPLG, SH2D1B, YWHAQ, DCAF11, ARL6, BUD13, TMEM229B, EXOSC10,
FBXW9, RPA1, ZNF16, TMIGD2, CD58, DCAF4, CIAO1, EXOC8, ABHD13, ZFP36L1, MTFR2, ACAT2, TRGV7, PCIF1, TRGV9, FARS2, BIN2, SP2, ATG5, DAZAP2, ABCF2, FDXACB1, AP2B1, EIF5A2, ATP5F1EP2,
BMS1P16, POLR2A, FXYD5, EXOSC3P1, KATNA1, AP000350.10, STRAP, MRFAP1L1, ARCN1, HERC2P10, TPP2, PEX11B, FSD1, DHX35, KRT86, KCTD7, EXOC2, KIT, CDADC1, CRACR2A, PDE6G, DPH2, EMBP1, EDC3, LPXN,
SNAP29, PPIA, IMMT, SCYL3, PIGM, NMI, TUBG1, MYCBP, KLRF2, ACTG1P23, CTC-512J14.7, SLC25A5P1, RBL1, PIAS3, TOMM20P2, RPAP1, CBLL1, FASTKD5, AC013264.1, MRPL9, SPCS2P4, LASP1, TAPBP, SLA, PRMT6,
PTGDR, RP11-234B24.6, JAGN1, CD300C, CEP72, ABHD15, ARL6IP5, NCR3, CASTOR1, PCMT1, MCTS2, XRCC6, KRT81, ANO7, IPCEF1, POLR2G, MSL3B, SAP130, RAE1, RP11-686D22.3, UEVLD, LTV1, RP11-295B17.6, RP11-550F7.1, IKBKE,
ACTBP7, CDC42, USP21, POLH, NSDHL, ELOVL1, CD40LG, CALHM2, ANP32E, TRAFD1, LEO1, PIGU, PPP1CA, CENPK, IL4I1, MSANTD4, MTMR8, EEF1A1P15, CTD-3138B18.4, HTATSF1, PEDS1-UBE2V1, PRH1, NXT1, RP11-204C16.4, AC002398.9,
VCF1, YME1L1, CMAS, AC006033.22, IL27RA, TFIP11, TRGC1, MGME1, ZSCAN9, IFNL1, PAK2, NELFE, ELOVL6, SS18, ARHGEF6, CARD9, GNPDA2, FIBP, RP11-244H3.4, CYB561D2, MIS18A, GTF2H1, POLD3, PLEKHA8P1, DAXX
